# ball

Organism: Danio rerio
Source: Alliance of Genome Resources curated wild-type expression
Aspect: zebrafish anatomy

The anterior round region of the yolk cell present after the yolk extension forms during the segmentation period.

Genes expressed here (43):
- adipoqa (adiponectin, C1Q and collagen domain containing, a): (Pharyngula:Prim-5, RNA in situ) PMID:18489000; (Hatching:Long-pec, RNA in situ) PMID:18489000
- adipoqb (adiponectin, C1Q and collagen domain containing, b): (Pharyngula:Prim-5, RNA in situ) PMID:18489000
- adipor2 (adiponectin receptor 2): (Hatching:Long-pec, RNA in situ) PMID:18489000
- apoa4b.2 (apolipoprotein A4 b, tandem duplicate 2): (Hatching:Long-pec, RNA in situ); (Larval:Protruding-mouth, RNA in situ)
- apoeb (apolipoprotein Eb): (Pharyngula:Prim-15, RNA in situ) PMID:10090147; (Larval:Protruding-mouth, RNA in situ) PMID:10090147
- arhgef25b (Rho guanine nucleotide exchange factor 25b): (Hatching:Long-pec, RNA in situ) PMID:26110643
- arhgef28a (Rho guanine nucleotide exchange factor 28a): (Pharyngula:Prim-5, RNA in situ) PMID:27824130
- asl (argininosuccinate lyase): (Pharyngula:Prim-15, RNA in situ) PMID:23576614
- ass1 (argininosuccinate synthase 1): (Pharyngula:Prim-15, RNA in situ) PMID:23576614
- atic (5-aminoimidazole-4-carboxamide ribonucleotide formyltransferase/IMP cyclohydrolase): (Pharyngula:Prim-5, RNA in situ)
- atp1a1a.2 (ATPase Na+/K+ transporting subunit alpha 1a, tandem duplicate 2): (Pharyngula:Prim-5, RNA in situ) PMID:19268451
- atp6v1ab (ATPase H+ transporting V1 subunit Ab): (Pharyngula:Prim-5, RNA in situ) PMID:19268451
- coro1a (coronin 1A): (Segmentation:20-25 somites, RNA in situ) PMID:22573321
- cps1 (carbamoyl-phosphate synthase 1, mitochondrial): (Pharyngula:Prim-15, RNA in situ) PMID:23576614
- ctsba (cathepsin Ba): (Pharyngula:Prim-5, RNA in situ); (Segmentation:14-19 somites, RNA in situ)
- fabp1b.2 (fatty acid binding protein 1b, liver, tandem duplicate 2): (Pharyngula:Prim-5, RNA in situ) PMID:19953126; (Hatching:Long-pec, RNA in situ) PMID:19953126
- fbp1b (fructose-bisphosphatase 1b): (Pharyngula:Prim-5, RNA in situ); (Segmentation:10-13 somites, RNA in situ)
- fkbp10b (FKBP prolyl isomerase 10b): (Hatching:Long-pec, RNA in situ) PMID:26110643
- flt3 (fms related receptor tyrosine kinase 3): (Segmentation:14-19 somites, RNA in situ) PMID:24591202
- foxi3a (forkhead box I3a): (Pharyngula:Prim-5, RNA in situ) PMID:19268451
- foxi3b (forkhead box I3b): (Pharyngula:Prim-5, RNA in situ) PMID:19268451
- gata1a (GATA binding protein 1a): (Pharyngula:Prim-15, RNA in situ) PMID:24357328; (Pharyngula:Prim-5, RNA in situ) PMID:24357328
- grna (granulin a): (Larval:Protruding-mouth, RNA in situ) PMID:22497888
- hbbe1.1 (hemoglobin beta embryonic-1.1): (Pharyngula:Prim-15, RNA in situ) PMID:24357328; (Pharyngula:Prim-5, RNA in situ) PMID:24357328; 2 more
- itih2 (inter-alpha-trypsin inhibitor heavy chain 2): (Pharyngula:Prim-5, RNA in situ)
- lcp1 (lymphocyte cytosolic protein 1 (L-plastin)): (Segmentation:26+ somites, RNA in situ) PMID:24591202; (Segmentation:14-19 somites, RNA in situ) PMID:24591202; 1 more
- msx3 (muscle segment homeobox 3): (Hatching:Long-pec, RNA in situ) PMID:26110643
- otc (ornithine transcarbamylase): (Pharyngula:Prim-15, RNA in situ) PMID:23576614
- rhag (Rh associated glycoprotein): (Larval:Day 4, RNA in situ) PMID:19279128
- rhbg (Rh family B glycoprotein): (Larval:Day 4, RNA in situ) PMID:19279128; (Larval:Day 4, immunohistochemistry) PMID:19279128
- rhcgl1 (Rh family, C glycoprotein, like 1): (Larval:Day 4, RNA in situ) PMID:19279128
- rnasel2 (ribonuclease like 2): (Pharyngula:Prim-5, RNA in situ) PMID:25980932
- selenop2 (selenoprotein P2): (Pharyngula:Prim-5, RNA in situ)
- slc12a10.2 (solute carrier family 12 member 10, tandem duplicate 2): (Hatching:Long-pec, RNA in situ) PMID:19279294; (Larval:Protruding-mouth, RNA in situ) PMID:19279294
- slc4a1b (solute carrier family 4 member 1b (Diego blood group)): (Larval:Day 4, RNA in situ) PMID:21123736; (Hatching:Long-pec, RNA in situ) PMID:21123736; 2 more
- slc4a4b (solute carrier family 4 member 4b): (Larval:Day 4, RNA in situ) PMID:21123736; (Larval:Protruding-mouth, RNA in situ) PMID:21123736; 1 more
- slc7a6 (solute carrier family 7 member 6): (Segmentation:14-19 somites, RNA in situ)
- spi1b (Spi-1 proto-oncogene b): (Segmentation:14-19 somites, RNA in situ) PMID:24591202; (Segmentation:26+ somites, RNA in situ) PMID:24591202
- tfa (transferrin-a): (Pharyngula:Prim-5, RNA in situ)
- tktb (transketolase b): (Pharyngula:Prim-5, RNA in situ)
- trpv6 (transient receptor potential cation channel, subfamily V, member 6): (Pharyngula:Prim-5, RNA in situ) PMID:21670068
- vwf (von Willebrand factor): (Larval:Day 4, RNA in situ) PMID:23049555
- zgc:153018 (zgc:153018): (Pharyngula:Prim-5, RNA in situ)

Identifier: ZFA:0000006
Synonyms: yolk ball
Parent terms: is a organism subdivision; part of yolk
